microRNA set: GO0007249 i kappab kinase nf kappab cascade
Species: Homo sapiens
Database: miEAA, miRWalk GO mature

microRNAs (73):
hsa-miR-199a-5p hsa-miR-18a-5p hsa-miR-20a-3p hsa-miR-196a-5p hsa-miR-223-3p hsa-miR-124-3p hsa-miR-26b-5p hsa-miR-29c-3p hsa-miR-324-3p hsa-let-7b-5p hsa-miR-128-3p hsa-let-7i hsa-let-7c-5p hsa-miR-151a-3p hsa-miR-215-5p hsa-miR-181b-5p hsa-miR-218-5p hsa-miR-192-5p hsa-let-7i-5p hsa-miR-200c-3p hsa-miR-100-5p hsa-let-7f-5p hsa-miR-146b-5p hsa-miR-193b-3p hsa-miR-26a-5p
hsa-miR-21-5p hsa-miR-148b-5p hsa-miR-98-5p hsa-miR-17-5p hsa-miR-375-3p hsa-miR-221-3p hsa-miR-1-3p hsa-miR-29b-3p hsa-miR-346 hsa-miR-30a-5p hsa-miR-132-3p hsa-miR-155-5p hsa-miR-99a-5p hsa-miR-16-5p hsa-miR-93-5p hsa-miR-30c-5p hsa-miR-760 hsa-miR-146a-5p hsa-miR-23b-3p hsa-miR-769-3p hsa-miR-24-3p hsa-miR-195-5p hsa-miR-34a-5p hsa-miR-615-3p hsa-miR-18a-3p
hsa-miR-1287-5p hsa-miR-320a-3p hsa-miR-335-5p hsa-miR-181a-5p hsa-miR-92a-1-5p hsa-miR-30d-5p hsa-miR-1226-5p hsa-miR-296-3p hsa-let-7a-5p hsa-miR-145-5p hsa-miR-877-5p hsa-miR-320b hsa-miR-378a-3p hsa-miR-96-5p hsa-miR-15a-5p hsa-miR-103a-3p hsa-miR-30b-5p hsa-miR-10a-5p hsa-miR-15b-5p hsa-miR-383-5p hsa-miR-125b-5p hsa-miR-484 hsa-miR-185-5p
